Organism: Homo sapiens
Source: DIANA-TarBase v9

Targets supported by HITS-CLIP (6):
ACACA, ARL8B, GATAD2B, KDM5D, TEF, TRIB1

microRNA: hsa-miR-6816-3p
